Organism: Homo sapiens
Source: miEAA, MNDR precursor

microRNAs (174):
hsa-let-7a-1, hsa-let-7b, hsa-let-7c, hsa-let-7d, hsa-mir-1-1, hsa-mir-1-2, hsa-mir-100, hsa-mir-101-1, hsa-mir-101-2, hsa-mir-106a, hsa-mir-106b, hsa-mir-107, hsa-mir-10a, hsa-mir-1207, hsa-mir-122, hsa-mir-1227, hsa-mir-1236, hsa-mir-124-1, hsa-mir-124-2, hsa-mir-124-3, hsa-mir-1247, hsa-mir-1256, hsa-mir-125b-1, hsa-mir-125b-2, hsa-mir-126,
hsa-mir-1260b, hsa-mir-127, hsa-mir-1287, hsa-mir-1296, hsa-mir-130a, hsa-mir-130b, hsa-mir-132, hsa-mir-133a-1, hsa-mir-133a-2, hsa-mir-133b, hsa-mir-134, hsa-mir-135b, hsa-mir-141, hsa-mir-143, hsa-mir-145, hsa-mir-146a, hsa-mir-146b, hsa-mir-148a, hsa-mir-151a, hsa-mir-151b, hsa-mir-152, hsa-mir-153-1, hsa-mir-153-2, hsa-mir-154, hsa-mir-155,
hsa-mir-15a, hsa-mir-15b, hsa-mir-16-1, hsa-mir-16-2, hsa-mir-17, hsa-mir-181c, hsa-mir-181d, hsa-mir-182, hsa-mir-183, hsa-mir-185, hsa-mir-187, hsa-mir-191, hsa-mir-193a, hsa-mir-193b, hsa-mir-194-1, hsa-mir-194-2, hsa-mir-195, hsa-mir-196b, hsa-mir-198, hsa-mir-199a-1, hsa-mir-199a-2, hsa-mir-19a, hsa-mir-19b-1, hsa-mir-200a, hsa-mir-200b,
hsa-mir-200c, hsa-mir-203a, hsa-mir-205, hsa-mir-20a, hsa-mir-21, hsa-mir-210, hsa-mir-214, hsa-mir-218-1, hsa-mir-22, hsa-mir-221, hsa-mir-222, hsa-mir-223, hsa-mir-224, hsa-mir-23b, hsa-mir-25, hsa-mir-26a-1, hsa-mir-26a-2, hsa-mir-27a, hsa-mir-27b, hsa-mir-296, hsa-mir-299, hsa-mir-29a, hsa-mir-29b-1, hsa-mir-29b-2, hsa-mir-301a,
hsa-mir-301b, hsa-mir-30c-1, hsa-mir-30c-2, hsa-mir-30d, hsa-mir-31, hsa-mir-32, hsa-mir-320a, hsa-mir-330, hsa-mir-331, hsa-mir-335, hsa-mir-342, hsa-mir-34a, hsa-mir-34b, hsa-mir-34c, hsa-mir-361, hsa-mir-371a, hsa-mir-373, hsa-mir-375, hsa-mir-376a-1, hsa-mir-376c, hsa-mir-377, hsa-mir-378a, hsa-mir-378b, hsa-mir-378c, hsa-mir-378d-1,
hsa-mir-378d-2, hsa-mir-378e, hsa-mir-378f, hsa-mir-378g, hsa-mir-378h, hsa-mir-378i, hsa-mir-381, hsa-mir-409, hsa-mir-424, hsa-mir-425, hsa-mir-449a, hsa-mir-452, hsa-mir-4723, hsa-mir-485, hsa-mir-486-1, hsa-mir-487b, hsa-mir-488, hsa-mir-494, hsa-mir-503, hsa-mir-511, hsa-mir-519d, hsa-mir-545, hsa-mir-574, hsa-mir-582, hsa-mir-589,
hsa-mir-616, hsa-mir-619, hsa-mir-627, hsa-mir-628, hsa-mir-629, hsa-mir-642a, hsa-mir-642b, hsa-mir-647, hsa-mir-648, hsa-mir-654, hsa-mir-662, hsa-mir-663a, hsa-mir-708, hsa-mir-769, hsa-mir-888, hsa-mir-92a-1, hsa-mir-92a-2, hsa-mir-93, hsa-mir-935, hsa-mir-95, hsa-mir-96, hsa-mir-98, hsa-mir-99a, hsa-mir-99b

microRNA set: Prostate neoplasms
